Gene set: Phospholipase C signaling pathway
Species: Homo sapiens
Database: Enrichr library BioPlanet 2019
Set type: genes taking part in a curated pathway
Resource: https://tripod.nih.gov/bioplanet/

Genes (10):
AKT1 PDPK1 PIK3CA PIK3CG PIK3R1 PLCB1 PLCG1 PRKCA PRKCB VAV1
